Partial duplication of the distal phalanx of the 3rd finger
Homo sapiens, Human Phenotype Ontology gene annotations

Partial duplication of the distal phalanx of middle finger, seen on x-rays as a broad and/or bifid phalanx.

Identifier: HP:0009968
Synonyms: Bifid terminal phalanx of the 3rd finger; Notched outermost bone of the middle finger; Partial duplication of the outermost bone of the middle finger
Parent terms: is a Partial duplication of the phalanges of the 3rd finger; is a Duplication of the distal phalanx of the 3rd finger; is a Partial duplication of the distal phalanges of the hand

Genes with this phenotype in their diseases (2):
- FGFR2 (fibroblast growth factor receptor 2): Saethre-Chotzen syndrome (OMIM:101400)
- TWIST1 (twist family bHLH transcription factor 1): Saethre-Chotzen syndrome (OMIM:101400)
